Organism: Sus scrofa
Source: Gene Ontology annotations
Aspect: biological process
Evidence codes: IEA electronic annotation; ISS sequence or structural similarity

Genes annotated directly (1):
- SLC2A4 (solute carrier family 2 member 4): involved in, ISS

Genes annotated directly: involved in, IEA (4):
SLC27A1, TRARG1, ZDHHC7, SLC27A4

GO term: glucose import in response to insulin stimulus
The directed movement of the hexose monosaccharide glucose into a cell as a result of an insulin stimulus.
Identifier: GO:0044381
Synonyms: cellular glucose import in response to insulin stimulus
Parent terms: is a D-glucose import across plasma membrane; part of cellular response to insulin stimulus
